Organism: Homo sapiens
Source: Harmonizome dataset COSMIC Cell Line Gene Mutation Profiles
Set type: cell line
Association: gene-cell line associations by mutation of gene in cell line
Measurement: gene mutation by data aggregation

Genes (555):
ABCB8, ABCC3, ABLIM2, ACADS, ACSS3, ACTG1, ADAM17, ADAMTS9, ADAR, ADNP, AFF2, AFP, AGFG2, AGPS, AGRN, ALOX15, ALOX5, AMN, AMY1C, ANKRD24, ANKRD26, ANKRD30A, ANKUB1, ANO4, APBA2,
APOB, APPL2, AQP12B, AQP4, AQR, ARFGAP1, ARID5B, ARPC1B, ASB15, ASPHD1, ATAD3A, ATIC, ATOSA, ATP13A2, ATP1B2, ATP2B4, ATP5PB, ATP9B, ATXN2, AUTS2, BAIAP2L1, BAX, BBS1, BCL2L1, BCR,
BLM, BLZF1, BNIPL, BRD1, BRD10, BRPF3, C1QTNF8, C8A, CA6, CACNA1H, CACNB2, CAMKK2, CAPN13, CARD6, CATSPERB, CCDC106, CCDC39, CCNJL, CD247, CDC42BPB, CDH13, CDH24, CDK17, CDK3, CDR2,
CECR2, CELF6, CEP295, CEP70, CERS3, CERT1, CFAP251, CFHR3, CHD9, CHML, CHTF18, CIAO3, CKAP2L, CLEC11A, CLEC14A, CNKSR3, CNTN6, CNTNAP4, CNTROB, COBLL1, COL18A1, COL5A3, COMMD4, CORO6, COX6B1,
CPAP, CPD, CPED1, CPNE7, CRHR1, CSKMT, CSPG4, CST11, CSTA, CYBB, CYP2B6, CYP3A5, CYTL1, DBF4, DCHS2, DCUN1D1, DGKH, DHX16, DHX38, DISP1, DLC1, DLG1, DMKN, DNAAF5, DNAH10,
DNAH17, DNAJA2, DNAJB4, DNAJC6, DNAJC8, DOCK4, DOCK6, DOK1, DPH3, DPP6, DRC5, DSP, DUSP22, DUXA, DVL2, E2F5, EFCAB5, EFS, EIF2AK2, EIF2AK4, EIF2D, EIF3F, EIF4B, EIPR1, ELAPOR2,
ELOVL2, EMILIN2, ENPP1, EP400, EPHA8, ERI3, ERMAP, ERO1A, EXOC2, F5, FAM47A, FAM47C, FANCF, FAT1, FBXO39, FERMT1, FLNC, FLT1, FLT4, FOXJ2, GALNT9, GCM2, GCNT2, GDI2, GGA2,
GIN1, GIT2, GLCCI1, GMIP, GNA15, GNB1, GNB3, GPLD1, GPR135, GPR156, GPR176, GPSM3, GRIN3A, GRK7, GTPBP10, H1-2, HARS2, HBQ1, HCAR2, HDAC5, HEATR4, HELZ2, HGS, HIC2, HLA-C,
HLA-DRB5, HMCN1, HMGN5, HNRNPCL1, HOXA3, HRNR, ICA1, IFI16, IFT80, IGF2-AS, IGFN1, IGSF3, INVS, IQCH, IQGAP2, IRF1, ITGA11, ITGA8, KCNJ11, KCTD10, KDM5B, KHNYN, KIAA0408, KIAA1671, KIAA2013,
KLHL25, KMT2C, KPNA3, KRI1, KRT40, KRTAP5-2, KRTAP5-9, KRTAP9-4, KY, LARP1, LCN15, LGALS8, LIFR, LILRA6, LINGO1, LMF1, LRP2, LRR1, LRRD1, LRRK2, LTBP1, LTK, LXN, M6PR, MACROH2A2,
MAMDC4, MAP10, MAPK14, MAPK6, MAPK7, MAPRE3, MARS1, MBD6, MELK, MET, MGA, MGAT5B, MIER1, MIOX, MMP13, MMP27, MOGAT2, MON1A, MORN3, MTRR, MUC16, MUC17, MUC4, MVP, MYEOV,
MYH11, MYH4, MYH9, MYO18A, MYO18B, MYO1G, MYO5A, MYOC, NAA35, NAGA, NAP1L3, NDST3, NDUFA9, NEB, NECAP1, NEFH, NEGR1, NEMF, NEU1, NEUROD2, NEXN, NIT1, NLRC3, NMNAT3, NOC3L,
NOL12, NPC1, NPHP3, NR6A1, NRAP, NUF2, OBSL1, OGDHL, OR10A4, OR10C1, OR10W1, OR2A12, OR2T27, OR2T3, OR4C5, OR4D9, P2RX2, P4HA3, PANX1, PAPLN, PARD3B, PARP8, PATL1, PCBP2, PCDH10,
PCDH15, PCDHAC2, PCK1, PCSK9, PDE1C, PDE3A, PDE9A, PDIA5, PDZD7, PDZD9, PER2, PFAS, PGBD2, PGM1, PHETA1, PHF3, PIGZ, PISD, PKMYT1, PKN3, PLA1A, PLCB1, PLCD4, PLCG2, PLEKHH1,
PLIN4, PLXNA2, PLXNB2, POF1B, POLE, POSTN, POTED, PPIL2, PPM1J, PPP1R15A, PPP1R16B, PPP4R4, PPWD1, PRDM1, PRG2, PRICKLE1, PRKCG, PRKDC, PRKG1, PROX1, PRPS1L1, PRR14L, PRR25, PSMF1, PSPC1,
PTGDR, PTGFR, PTK2B, PTPRB, PTPRD, PTX3, PWWP3B, QRICH2, QTMAN, RAB40B, RAI2, RARB, RBM19, RBMXL3, RIPOR1, RLBP1, RLN3, RNF157, RNF19B, RNF213, RP1L1, RPF2, RPS6KA1, RPTOR, RSPO3,
RTEL1, RTL1, RXFP1, RXFP4, S100A7P3, SAA2, SAP130, SART3, SAXO6, SBNO2, SCARF1, SCIN, SDK2, SDR42E1, SEC14L2, SEC24B, SEMA4D, SENP5, SERPINB1, SF3A3, SHROOM2, SI, SIGLEC8, SKA2P1, SKIL,
SLC12A7, SLC13A1, SLC13A3, SLC25A35, SLC26A11, SLC28A2, SLC29A2, SLC38A7, SLC41A1, SLC44A3, SLC8A1, SLX4, SMARCA5, SMC6, SMTNL1, SNTB2, SNX8, SORCS1, SPAG17, SPATA2, SPATA3, SPATA7, SPEF1, SPEM1, SPEN,
SPOCK3, SPRR3, SRL, SRSF10, SSBP4, SSH3, ST6GALNAC5, STAG3, STARD9, STIM1, SULF2, SULT6B1, SUSD2, SVIL, SYDE2, SYNE1, SYNE2, SYNJ2, SYT12, SZT2, TBC1D8, TBX19, TCAP, TCHH, TDRD5,
TEKT3, TENM2, TEP1, THNSL1, TIE1, TMEM132A, TMEM176A, TMEM220, TMEM41A, TMEM52, TMEM94, TMPRSS11D, TNS1, TOMM70, TP53, TRIO, TRMT44, TRPM6, TRPV4, TSPAN6, TSPEAR, TTC3, TTLL5, TTLL6, TTN,
TUBB8, UBOX5, UBXN6, UCHL5, UCP2, ULK4, UNC119B, UNC79, UROS, USH2A, UVRAG, VANGL1, VAV1, VAV3, VHLL, VIPAS39, VPS18, VPS29, VPS8, WASHC2C, WASHC4, WDR24, WDR5B, WDR62, WDR87,
WNT4, XKR5, XRRA1, XYLT1, YBX1, ZBTB25, ZBTB47, ZBTB8B, ZFP62, ZFP91, ZFP91-CNTF, ZFPM1, ZFR2, ZFYVE21, ZNF236, ZNF28, ZNF343, ZNF407, ZNF567, ZNF598, ZNF664, ZNF721, ZNF776, ZNF878, ZNF99,
ZRANB3, ZSCAN1, ZSCAN30, ZSCAN32, ZSCAN5B

Gene set: TE-15
Human esophageal squamous cell carcinoma cell line. (BRENDA Tissue and Enzyme Source Ontology, BTO_0004598)
